Organism: Homo sapiens
Source: Probes & Drugs

Targets (8):
- CA12 (carbonic anhydrase 12): biochemical pActivity 5.08
- CA2 (carbonic anhydrase 2): biochemical pActivity 6.3
- CA4 (carbonic anhydrase 4): biochemical pActivity 4.84
- CA3 (carbonic anhydrase 3): biochemical pActivity 5.37
- CA14 (carbonic anhydrase 14): biochemical pActivity 5.17
- CA1 (carbonic anhydrase 1): biochemical pActivity 4.98
- CA7 (carbonic anhydrase 7): biochemical pActivity 5.14
- CA9 (carbonic anhydrase 9): biochemical pActivity 5.06

Compound: Veratrole
